Organism: Rattus norvegicus
Source: Reactome, Enrichment Map gene sets
Note: members projected from human orthologs

Genes (1):
Irf3

Pathway: IRF3 mediated activation of type 1 IFN
Identifier: R-RNO-1606341.1
